microRNA set: regulation of plasma membrane bounded cell projection organization
Species: Mus musculus
Database: miEAA, miRPathDB GO Biological process mature

microRNAs (5):
- mmu-miR-27a-5p
- mmu-miR-126a-5p
- mmu-miR-2861
- mmu-miR-142a-5p
- mmu-miR-3058-5p
